# SEMA6D

Organism: Homo sapiens
Source: miEAA, miRTarBase mature

microRNAs (41):
- hsa-miR-5196-3p
- hsa-miR-5196-5p
- hsa-miR-4433b-3p
- hsa-miR-5003-5p
- hsa-miR-892c-3p
- hsa-miR-4303
- hsa-miR-3182
- hsa-miR-374a-3p
- hsa-miR-3662
- hsa-miR-4659a-3p
- hsa-miR-6165
- hsa-miR-6736-3p
- hsa-miR-130a-5p
- hsa-miR-4433a-3p
- hsa-miR-27a-3p
- hsa-miR-23c
- hsa-miR-361-5p
- hsa-miR-4722-5p
- hsa-miR-7-5p
- hsa-miR-452-5p
- hsa-miR-589-3p
- hsa-miR-8068
- hsa-miR-4506
- hsa-miR-3529-3p
- hsa-miR-10b-3p
- hsa-miR-23a-3p
- hsa-miR-4490
- hsa-miR-8485
- hsa-miR-4793-5p
- hsa-miR-4659b-3p
- hsa-miR-3617-3p
- hsa-miR-4682
- hsa-miR-1911-5p
- hsa-miR-4496
- hsa-miR-27b-3p
- hsa-miR-1278
- hsa-miR-513a-5p
- hsa-miR-4747-5p
- hsa-miR-23b-3p
- hsa-miR-4676-3p
- hsa-miR-1225-5p
